Gene set: CYTOSKELETAL ORGANIZATION AND CELL ADHESION DYNAMICS
Species: Homo sapiens
Database: Enrichr library CM4AI U2OS Protein Localization Assemblies
Set type: subunits of a protein complex or assembly
Resource: https://cm4ai.org/

Genes (25):
GPBP1L1, ASCC2, FBXO28, ZYX, LRCH4, SDC1, CORO2B, TGFB1I1, USP33, TRIM62, LDB3, PXDN, LPXN, MLF2, PTK2, PCDHGB1, CUTA, ENAH, TNS1, MYH2, GIT1, TNS3, VIPR2, LPP, TLE2
